# Radial ray deficiency

Organism: Homo sapiens
Source: Human Phenotype Ontology gene annotations

Radial dysplasia, also known as radial longitudinal deficiency, includes radial clubhand and is a disfiguring, and potentially disabling, congenital limb anomaly. The entire upper limb may be involved, although the defect is most evident in the forearm and hand. Affected children suffer a variable degree of hypoplasia or absence of the preaxial skeleton and soft tissues, in particular the thumb, radius, and dorsoradial soft tissues. The hand is usually radially deviated and subluxated off the distal aspect of the ulna, the ulna may be shortened and have a bow-shaped deformity, and there is no true wrist (radiocarpal) joint in Bayne2 type-III and IV radial dysplasia.

Genes with this phenotype in their diseases (8):
- FAAP100 (FA core complex associated protein 100): Fanconi anemia complementation group X (OMIM:621258, 2/5)
- FLVCR1 (FLVCR choline and heme transporter 1): neurodevelopmental disorder with microcephaly, absent speech, and hypotonia (OMIM:621060, 1/1)
- GLI3 (GLI family zinc finger 3): Isolated tibial hemimelia (ORPHA:93322, occasional)
- LEF1 (lymphoid enhancer binding factor 1): Ectodermal dysplasia 17 with or without limb malformations (OMIM:621224, 1/12)
- RAD51 (RAD51 recombinase): Fanconi anemia complementation group R (OMIM:617244, 1/1)
- RFWD3 (ring finger and WD repeat domain 3): Fanconi anemia, complementation group W (OMIM:617784, 1/1)
- SALL4 (spalt like transcription factor 4): Acro-renal-ocular syndrome (ORPHA:959, frequent)
- SAMD9 (sterile alpha motif domain containing 9): MIRAGE syndrome (OMIM:617053, 1/11)

Identifier: HP:0006433
Synonyms: Abnormal radial ray morphology; Deformity of radial ray; Dysplastic radii; Radial club hand; Radial dysplasia; Radial longitudinal deficiency
Parent terms: is a Abnormal morphology of the radius
